Organism: Homo sapiens
Source: miEAA, miRTarBase mature

microRNAs (1):
- hsa-let-7b-5p

microRNA set: PIH1D1
